positive regulation of cytokine production involved in immune response
Danio rerio, Gene Ontology annotations

Any process that activates or increases the frequency, rate, or extent of cytokine production that contributes to an immune response.

Identifier: GO:0002720
Parent terms: is a positive regulation of cytokine production; is a positive regulation of production of molecular mediator of immune response; is a regulation of cytokine production involved in immune response
Regulates: positively regulates cytokine production involved in immune response
Aspect: biological process
Evidence codes: IBA biological aspect of ancestor

Genes annotated directly (1):
- zgc:153759 (zgc:153759): involved in, IBA
